# Squamous cell carcinoma

Organism: Homo sapiens
Source: Human Phenotype Ontology gene annotations

The presence of squamous cell carcinoma of the skin.

Genes with this phenotype in their diseases (51):
- LAMC2 (laminin subunit gamma 2): Severe generalized junctional epidermolysis bullosa (ORPHA:79404, occasional)
- WNT10A (Wnt family member 10A): Schopf-Schulz-Passarge syndrome (OMIM:224750); Schöpf-Schulz-Passarge syndrome (ORPHA:50944, occasional)
- GJB2 (gap junction protein beta 2): KID syndrome (ORPHA:477, very rare); ichthyosis, hystrix-like, with hearing loss (OMIM:602540, 1/1); autosomal dominant keratitis-ichthyosis-hearing loss syndrome (OMIM:148210)
- RECQL4 (RecQ like helicase 4): Rothmund-Thomson syndrome type 2 (ORPHA:221016, occasional); Rothmund-Thomson syndrome type 2 (OMIM:268400)
- CDKN2A (cyclin dependent kinase inhibitor 2A): melanoma-pancreatic cancer syndrome (OMIM:606719)
- ING1 (inhibitor of growth family member 1): head and neck squamous cell carcinoma (OMIM:275355)
- SLC17A9 (solute carrier family 17 member 9): Disseminated superficial actinic porokeratosis (ORPHA:79152, occasional)
- TARS1 (threonyl-tRNA synthetase 1): Trichothiodystrophy (ORPHA:33364, occasional)
- CTSC (cathepsin C): Papillon-Lefèvre syndrome (ORPHA:678, occasional)
- COL17A1 (collagen type XVII alpha 1 chain): Late-onset junctional epidermolysis bullosa (ORPHA:79406)
- WRN (WRN RecQ like helicase): Werner syndrome (ORPHA:902, occasional)
- AAGAB (alpha and gamma adaptin binding protein): Punctate palmoplantar keratoderma type 1 (ORPHA:79501, very rare)
- SASH1 (SAM and SH3 domain containing 1): pigmentation defects-palmoplantar keratoderma-skin carcinoma syndrome (OMIM:618373, 2/2)
- LAMB3 (laminin subunit beta 3): Severe generalized junctional epidermolysis bullosa (ORPHA:79404, occasional)
- DOCK8 (dedicator of cytokinesis 8): combined immunodeficiency due to DOCK8 deficiency (OMIM:243700, 3/11); Combined immunodeficiency due to DOCK8 deficiency (ORPHA:217390, occasional)
- MPLKIP (M-phase specific PLK1 interacting protein): Trichothiodystrophy (ORPHA:33364, occasional)
- ERCC2 (ERCC excision repair 2, TFIIH core complex helicase subunit): Trichothiodystrophy (ORPHA:33364, occasional); trichothiodystrophy 1, photosensitive (OMIM:601675)
- NLRP1 (NLR family pyrin domain containing 1): corneal intraepithelial dyskeratosis-palmoplantar hyperkeratosis-laryngeal dyskeratosis syndrome (OMIM:615225)
- TMC6 (transmembrane channel like 6): Inherited epidermodysplasia verruciformis (ORPHA:302, occasional)
- LAMA3 (laminin subunit alpha 3): Severe generalized junctional epidermolysis bullosa (ORPHA:79404, occasional)
- DKC1 (dyskerin pseudouridine synthase 1): dyskeratosis congenita, X-linked (OMIM:305000)
- SLX4 (SLX4 structure-specific endonuclease subunit): Fanconi anemia complementation group P (OMIM:613951, occasional)
- GATA1 (GATA binding protein 1): Congenital erythropoietic porphyria (ORPHA:79277, very rare)
- COL7A1 (collagen type VII alpha 1 chain): Autosomal recessive generalized dystrophic epidermolysis bullosa, severe form (ORPHA:79408, frequent); Recessive dystrophic epidermolysis bullosa inversa (ORPHA:79409); recessive dystrophic epidermolysis bullosa (OMIM:226600); 3 more
- AARS1 (alanyl-tRNA synthetase 1): Trichothiodystrophy (ORPHA:33364, occasional)
- BRD4 (bromodomain containing 4): NUT midline carcinoma (ORPHA:443167, frequent)
- DBR1 (debranching RNA lariats 1): Trichothiodystrophy (ORPHA:33364, occasional)
- FERMT1 (FERM domain containing kindlin 1): Kindler epidermolysis bullosa (ORPHA:2908, occasional)
- ERCC3 (ERCC excision repair 3, TFIIH core complex helicase subunit): Trichothiodystrophy (ORPHA:33364, occasional)
- TMC8 (transmembrane channel like 8): Inherited epidermodysplasia verruciformis (ORPHA:302, occasional)
- ERCC4 (ERCC excision repair 4, endonuclease catalytic subunit): xeroderma pigmentosum group F (OMIM:278760, 2/18)
- NUTM1 (NUT midline carcinoma family member 1): NUT midline carcinoma (ORPHA:443167, frequent)
- RNF113A (ring finger protein 113A): Trichothiodystrophy (ORPHA:33364, occasional)
- GJB6 (gap junction protein beta 6): KID syndrome (ORPHA:477, very rare)
- COL14A1 (collagen type XIV alpha 1 chain): Punctate palmoplantar keratoderma type 1 (ORPHA:79501, very rare)
- ANAPC1 (anaphase promoting complex subunit 1): Rothmund-Thomson syndrome type 1 (ORPHA:221008, very rare)
- NTHL1 (nth like DNA glycosylase 1): NTHL1-related polyposis (ORPHA:454840, occasional)
- GTF2H5 (general transcription factor IIH subunit 5): Trichothiodystrophy (ORPHA:33364, occasional)
- TNFRSF10B (TNF receptor superfamily member 10b): head and neck squamous cell carcinoma (OMIM:275355)
- CIB1 (calcium and integrin binding 1): epidermodysplasia verruciformis, susceptibility to, 3 (OMIM:618267, 14/21); Inherited epidermodysplasia verruciformis (ORPHA:302, occasional)
- CARS1 (cysteinyl-tRNA synthetase 1): Trichothiodystrophy (ORPHA:33364, occasional)
- UROS (uroporphyrinogen III synthase): Congenital erythropoietic porphyria (ORPHA:79277, very rare)
- PSENEN (presenilin enhancer, gamma-secretase subunit): acne inversa, familial, 2 (OMIM:613736)
- GTF2E2 (general transcription factor IIE subunit 2): Trichothiodystrophy (ORPHA:33364, occasional)
- MVK (mevalonate kinase): Disseminated superficial actinic porokeratosis (ORPHA:79152, occasional)
- MMP1 (matrix metallopeptidase 1): Autosomal recessive generalized dystrophic epidermolysis bullosa, severe form (ORPHA:79408, frequent)
- POLH (DNA polymerase eta): xeroderma pigmentosum variant type (OMIM:278750, 4/10); Xeroderma pigmentosum variant (ORPHA:90342, frequent)
- IL7 (interleukin 7): Inherited epidermodysplasia verruciformis (ORPHA:302, occasional)
- FDPS (farnesyl diphosphate synthase): Disseminated superficial actinic porokeratosis (ORPHA:79152, occasional)
- MVD (mevalonate diphosphate decarboxylase): Disseminated superficial actinic porokeratosis (ORPHA:79152, occasional)
- BLM (BLM RecQ like helicase): Bloom syndrome (OMIM:210900, 1/6)

Further genes annotated to more specific terms (20):
ATR, DDB2, ERCC5, KRT14, KRT5, LMNA, MC1R, NAF1, OCA2, RSPO1, SMARCAD1, STAT1, STAT4, TERC, TERT, TINF2, TYMS, TYR, XPA, XPC

Identifier: HP:0002860
Parent terms: is a Neoplasm of the skin
Child terms with annotated genes: Squamous cell carcinoma of the skin (23); Oropharyngeal squamous cell carcinoma (6)
